VD8
Caenorhabditis elegans, Alliance of Genome Resources curated wild-type expression

Ventral cord motor neuron, innervates ventral body muscles, probably reciprocal inhibitor

Identifier: WBbt:0004597
Parent terms: is a ventral cord neuron; is a VD neuron

Genes expressed here (35):
- ceh-58 (Homeobox domain-containing protein): (L4 larva Ce, expression assay) PMID:32814896
- ceh-44 (Homeobox protein cut-like ceh-44): (L4 larva Ce, expression assay) PMID:32814896
- ceh-30 (Homeobox protein ceh-30): (L4 larva Ce, in situ reporter) PMID:32814896
- ceh-48 (One cut domain family member): (L4 larva Ce, in situ reporter) PMID:32814896
- mab-5 (Homeobox protein mab-5): (L4 larva Ce, in situ reporter) PMID:32814896; (Nematoda Life Stage, in situ reporter) PMID:35226663
- unc-46 (Lysosome-associated membrane glycoprotein 5): (Nematoda Life Stage, in situ reporter) PMID:33378642; (Nematoda Life Stage, in situ reporter) PMID:27740909
- alr-1 (Homeobox ARX homolog alr-1): (L4 larva Ce, in situ reporter) PMID:32814896
- unc-62 (Homeobox protein unc-62): (L4 larva Ce, in situ reporter) PMID:32814896
- ceh-39 (Homeobox protein ceh-39): (L4 larva Ce, in situ reporter) PMID:32814896
- ceh-18 (Homeobox protein ceh-18;POU domain protein): (L4 larva Ce, in situ reporter) PMID:32814896
- ceh-89 (Homeodomain-only protein): (L4 larva Ce, expression assay) PMID:32814896
- unc-47 (Vesicular GABA transporter): (Nematoda Life Stage, in situ reporter) PMID:10414952; (Nematoda Life Stage, in situ reporter) PMID:27740909; 1 more
- ceh-13 (Homeobox protein ceh-13): (L4 larva Ce, in situ reporter) PMID:32814896
- ceh-38 (Homeobox protein ceh-38;One cut domain family member): (L4 larva Ce, in situ reporter) PMID:32814896
- ceh-20 (Homeobox protein ceh-20): (L4 larva Ce, expression assay) PMID:32814896
- unc-30 (Homeobox domain-containing protein;Homeobox protein unc-30): (Nematoda Life Stage, expression assay) PMID:31902393; (L4 larva Ce, in situ reporter) PMID:32814896
- ceh-21 (Homeobox protein ceh-21): (L4 larva Ce, in situ reporter) PMID:32814896
- npr-1 (Neuropeptide receptor npr-1): (Nematoda Life Stage, in situ reporter) PMID:11896167
- kin-20 (Casein kinase I isoform delta): (L1 larva Ce, in situ reporter) PMID:31910362; (L2 larva Ce, in situ reporter) PMID:31910362
- ceh-74 (Homeobox domain-containing protein): (L4 larva Ce, in situ reporter) PMID:32814896
- nsy-7 (Transcription factor nsy-7): (L4 larva Ce, in situ reporter) PMID:32814896
- ceh-100 (Homeobox domain-containing protein): (L4 larva Ce, expression assay) PMID:32814896
- ced-10 (Ras-related protein ced-10): (Nematoda Life Stage, in situ reporter) PMID:11714673
- lin-41 (Protein lin-41): (Nematoda Life Stage, expression assay) PMID:35622497
- lin-39 (Homeobox protein lin-39): (Nematoda Life Stage, in situ reporter) PMID:35226663; (Nematoda Life Stage, expression assay) PMID:31902393; 1 more
- ceh-88 (Homeobox domain-containing protein): (L4 larva Ce, in situ reporter) PMID:32814896
- unc-25 (Glutamate decarboxylase;Glutamate decarboxylase 1): (Nematoda Life Stage, expression assay) PMID:27740909; (Nematoda Life Stage, in situ reporter) PMID:9880574; 2 more
- flp-3 (TPLGTMRF-amide): (dauer larva Ce, in situ reporter) PMID:33378642
- dve-1 (Homeobox protein dve-1): (L4 larva Ce, in situ reporter) PMID:32814896
- unc-55 (Nuclear hormone receptor unc-55): (Nematoda Life Stage, in situ reporter) PMID:23376536
- dop-3 (Dopamine receptor 3): (Nematoda Life Stage, in situ reporter) PMID:33378642
- ceh-41 (Homeobox domain-containing protein): (L4 larva Ce, in situ reporter) PMID:32814896
- zag-1 (Zinc finger E-box-binding homeobox protein zag-1): (L4 larva Ce, in situ reporter) PMID:32814896
- ina-1 (Integrin alpha ina-1): (L4 larva Ce, in situ reporter) PMID:31461926
- ceh-82 (Homeobox domain-containing protein): (L4 larva Ce, in situ reporter) PMID:32814896
